Set: NR1I2 human tf ARCHS4 coexpression
Species: Homo sapiens
Database: Enrichr library ARCHS4 TFs Coexp
Set type: genes whose expression correlates most with the named gene across public RNA-seq samples
Resource: http://amp.pharm.mssm.edu/archs4

Genes (299):
SLC1A1, MUC17, F13B, PRAP1, AZGP1P1, C2, MISP, ENPEP, CYP8B1, ACOX1, C4BPA, GYS2, ADH6, ABCG8, RP4-608O15.3, TST, BTNL3, SEMA4G, HSD17B6, SDCBP2, ACSM2B, CDX2, VNN1, CGN, GLYAT,
SLC10A2, FCN2, DAO, TF, BHMT2, APOA5, EPHX2, MEP1B, C8A, ACE, SLC13A2, MUC2, CYP4A22, MTTP, TFR2, ENPP7, INHBC, PON1, ACOX2, FETUB, C1S, GUCA2A, SLC2A2, TMEM176A, CYP4A11,
DMGDH, TSPAN8, ACSL5, CHP2, SLCO1B1, SLC23A1, F12, HRG, GBP7, UROC1, CYP2C8, APOC2, F9, XDH, SLC17A4, MTMR11, UGT2B10, CPB2, ITIH1, UGT1A3, TRIM15, ACAA1, TMEM82, NHERF4, GCGR,
CAPN5, CREB3L3, CCL25, DGAT1, EPS8L3, APOBEC1, ITIH4, ORM2, MBL2, CES3, KRT20, PRR15L, CYP2C19, PROC, DEFA6, AADAC, SERPIND1, CDX1, AKR7A3, HAO2, ECHDC2, HPD, ABCB11, ZG16, APOC4,
BTNL8, CYP4F2, MOGAT2, PLS1, MYO1A, C9, ASL, ANGPTL3, SLC27A2, MAOA, F11, ACSM2A, AFM, AOX1, ASGR2, SERPINC1, ENTPD8, CES2, MAT1A, LGALS4, OIT3, ASPG, UGT2A3, DNASE1L3, CPN2,
SLC46A3, UPB1, GBA3, TM6SF2, SLC17A2, HPX, FABP1, CDH17, CDHR5, SLC9A3, HNF4A, ARG1, ITIH3, VTN, PLG, MUC13, HPR, SERPINA6, C1orf115, APOC4-APOC2, NAALADL1, TM4SF20, ALDOB, CLRN3, TMIGD1,
SERPINA11, FCGBP, C8B, CCL15-CCL14, NAT2, HP, XPNPEP2, PCK1, ADGRG7, SLC22A10, SI, UGT2B4, CYP3A5, UGT2B17, PPP1R14D, GLYCTK, MLXIPL, MEP1A, USH1C, ENTPD5, ABCB4, FTCD, PROZ, SAA4, ADH1A,
PTPRH, IHH, CPO, CYP2A6, ALB, CYP2B6, APOH, C6, SERPINF2, TDO2, HAO1, ADH1C, HHLA2, HEPH, SLC22A1, HNF4G, DHRS11, CLCA1, ACE2, AGXT, AMBP, CFHR3, KLKB1, FABP2, F7,
DPYS, BHMT, RP11-400G3.5, UGT2B7, ANG, PAH, ADH4, MTARC2, KNG1, SLC10A1, CFHR1, GPT, LRRC19, SLC15A1, HGFAC, A1CF, MST1, SULT2A1, AMN, APCS, HPN, MTND4P20, CYP2J2, SLC6A19, APOC1,
BAAT, ACADS, TMEM253, ABCG5, ANPEP, ORM1, EPCAM, C3P1, SLC38A3, ITLN1, VIL1, NAGS, SLC22A7, ADI1, PCK2, CYP4F12, GUCY2C, NR1H4, GNMT, OTC, B3GALT5, RP5-966M1.6, SLC5A9, SLC39A5, F2,
MASP2, MUC3A, PGLYRP2, HABP2, GLYATL1, ADAMDEC1, LRRC66, SELENOP, APOF, HSD11B1, PHGR1, SLC5A1, AOC1, CYP3A4, MGAT4B, SERPINA4, ACOT12, G6PC1, CDHR2, C17orf78, KHK, SLC7A9, SERPINA1, GCKR, PBLD,
UGT2B15, TAT, UGT1A9, CFHR2, ACSM5, SHMT1, SLC28A1, CYP2D6, EHHADH, BAIAP2L2, TMPRSS6, GJB1, HAAO, CFHR4, SLC25A47, FMO3, SLC51B, AKR1C4, ISX, DPEP1, CYP2C9, UGT1A4, GPA33, C3
